SLC17A3 (Homo sapiens): relations recorded in MSigDB transcription factor motif sets

SLC17A3 has its expression controlled by MYOD1; TCF3; ZEB1.